# HMX3

Organism: Homo sapiens
Source: miEAA, miRTarBase mature

microRNAs (36):
- hsa-miR-1277-5p
- hsa-miR-1285-3p
- hsa-miR-1292-3p
- hsa-miR-28-5p
- hsa-miR-3139
- hsa-miR-3187-5p
- hsa-miR-3670
- hsa-miR-4252
- hsa-miR-4433a-3p
- hsa-miR-4753-3p
- hsa-miR-4768-3p
- hsa-miR-4768-5p
- hsa-miR-4793-3p
- hsa-miR-508-5p
- hsa-miR-5189-5p
- hsa-miR-548aa
- hsa-miR-548ac
- hsa-miR-548ap-3p
- hsa-miR-548bb-3p
- hsa-miR-548d-3p
- hsa-miR-548h-3p
- hsa-miR-548t-3p
- hsa-miR-548z
- hsa-miR-612
- hsa-miR-6512-3p
- hsa-miR-661
- hsa-miR-6720-5p
- hsa-miR-6809-3p
- hsa-miR-6833-3p
- hsa-miR-6849-3p
- hsa-miR-6860
- hsa-miR-708-5p
- hsa-miR-766-3p
- hsa-miR-7703
- hsa-miR-889-3p
- hsa-miR-939-3p
